Erythroxylum novogranatense: curated Gene Ontology annotations
Source: UniProt-GOA
Evidence codes: IDA direct assay; ISS sequence or structural similarity

cocaine biosynthetic process (biological process, GO:0050799)
- MecgoR (Methylecgonone reductase): involved in, IDA PMID:36376019
- MPOBMT (S-adenosyl-methionine 4-1-methyl-2-pyrrolidinyl-3-oxobutanic acid methyltransferase): involved in, IDA PMID:37068250; involved in, IDA PMID:36376019
- CS (Cocaine synthase): involved in, IDA PMID:36376019
- CYP81AN15 (Ecgonone synthase): involved in, IDA PMID:36376019

putrescine biosynthetic process (biological process, GO:0009446)
- ODC (Ornithine decarboxylase): involved in, IDA PMID:37068250; involved in, IDA PMID:36376019

putrescine catabolic process (biological process, GO:0009447)
- AOC2 (Spermidine copper dependent amine oxidase 2): involved in, ISS
- AOC1 (Spermidine copper dependent amine oxidase 1): involved in, ISS

spermidine biosynthetic process (biological process, GO:0008295)
- SPDS1 (Spermidine synthase 1): involved in, ISS
- SPMT (Bifunctional spermidine synthase/N-methyltransferase): involved in, ISS

spermidine catabolic process (biological process, GO:0046203)
- AOF1 (Spermidine flavin-dependent amine oxidase): involved in, ISS

spermidine metabolic process (biological process, GO:0008216)
- SPMT: involved in, ISS
- SMT (Spermidine N-methyltransferase): involved in, ISS

tropane alkaloid biosynthetic process (biological process, GO:0009710)
- MecgoR: involved in, IDA PMID:36376019
- MPOBMT: involved in, IDA PMID:37068250; involved in, IDA PMID:36376019
- OGAS1 (3-oxoglutarate synthase 1): involved in, IDA PMID:36008484
- CS: involved in, IDA PMID:36376019
- OGAS2 (3-oxoglutarate synthase 2): involved in, IDA PMID:36008484
- CYP81AN15: involved in, IDA PMID:37068250; involved in, IDA PMID:36376019

peroxisome (cellular component, GO:0005777)
- AOC2: located in, ISS
- AOF1: located in, ISS
- AOC1: located in, ISS

N-methyltransferase activity (molecular function, GO:0008170)
- SPMT: enables, ISS
- SMT: enables, ISS

acyltransferase activity (molecular function, GO:0016746)
- CS: enables, IDA PMID:36376019
- OGAS2: enables, ISS

identical protein binding (molecular function, GO:0042802)
- OGAS1: enables, IDA PMID:36008484
- OGAS2: enables, IDA PMID:36008484

methyltransferase activity (molecular function, GO:0008168)
- MPOBMT: enables, IDA PMID:37068250; enables, IDA PMID:36376019

monooxygenase activity (molecular function, GO:0004497)
- CYP81AN15: enables, IDA PMID:37068250; enables, IDA PMID:36376019

ornithine decarboxylase activity (molecular function, GO:0004586)
- ODC: enables, IDA PMID:37068250; enables, IDA PMID:36376019

oxidoreductase activity, acting on the CH-OH group of donors, NAD or NADP as acceptor (molecular function, GO:0016616)
- MecgoR: enables, IDA PMID:36376019

oxidoreductase activity, acting on the aldehyde or oxo group of donors, iron-sulfur protein as acceptor (molecular function, GO:0016625)
- OGAS1: enables, IDA PMID:36008484
- OGAS2: enables, IDA PMID:36008484

protein homodimerization activity (molecular function, GO:0042803)
- OGAS1: enables, IDA PMID:36008484
- OGAS2: enables, IDA PMID:36008484

spermidine synthase activity (molecular function, GO:0004766)
- SPDS1: enables, ISS
- SPMT: enables, ISS
